GO term: [glutamine synthetase]-adenylyl-L-tyrosine phosphorylase activity
Species: Escherichia coli K-12
Database: Gene Ontology annotations
Description: Catalysis of the reaction: [glutamine synthetase]-O(4)-(5'-adenylyl)-L-tyrosine + phosphate = [glutamine synthetase]-L-tyrosine + ADP.
Identifier: GO:0047388
Synonyms: adenylyl(glutamine synthetase) hydrolase activity; adenylyl-[glutamate-ammonia ligase] hydrolase activity; adenylyl-glutamate-ammonia ligase hydrolase activity; adenylyl-glutamine-synthetasehydrolase activity; adenylyl-L-glutamate:ammonia ligase (ADP-forming) adenylylhydrolase activity
Parent terms: is a nucleotidyltransferase activity; is a catalytic activity, acting on a protein
Aspect: molecular function
Evidence codes: EXP inferred from experiment; IEA electronic annotation

Genes annotated directly (1):
- glnE (fused glutamine synthetase deadenylase/glutamine synthetase adenylyltransferase): enables, EXP PMID:4934180; IEA
